developmental and epileptic encephalopathy 24
Xenopus laevis, Alliance of Genome Resources disease annotations

A developmental and epileptic encephalopathy characterized by onset in infancy of refactory seizures, severely impaired global development, intellectual disability, and behavioral abnormalities that has material basis in heterozygous mutation in the HCN1 gene on chromosome 5p12.

Identifier: DOID:0080429
Synonyms: DEE24; early infantile epileptic encephalopathy 24; EIEE24
Parent terms: is a early infantile epileptic encephalopathy; is a autosomal dominant disease; is a developmental and epileptic encephalopathy
Evidence codes: IEA electronic annotation

Associated genes (2):
- hcn1.S (hyperpolarization activated cyclic nucleotide gated potassium channel 1 S homeolog): implicated via orthology, IEA based on HCN1 (Hsa)
- hcn1.L (hyperpolarization activated cyclic nucleotide gated potassium channel 1 L homeolog): implicated via orthology, IEA based on HCN1 (Hsa)
